# hsa-miR-203a-3p (part 2 of 2)

Organism: Homo sapiens
Source: DIANA-TarBase v9

Targets supported by HITS-CLIP, qCLASH, continued:
- ANKRD52 (ankyrin repeat domain 52)
- EGR1 (early growth response 1)
- RPS6KB1 (ribosomal protein S6 kinase B1)
- POLR2D (RNA polymerase II subunit D)
- MAP4K3 (mitogen-activated protein kinase kinase kinase kinase 3)
- SLC35F5 (solute carrier family 35 member F5)
- DEPDC1B (DEP domain containing 1B)
- ATP11A (ATPase phospholipid transporting 11A)
- UBR1 (ubiquitin protein ligase E3 component n-recognin 1)
- ARPP19 (cAMP regulated phosphoprotein 19)
- SLC12A2 (solute carrier family 12 member 2)
- INSIG1 (insulin induced gene 1)
- ARFGEF3 (ARFGEF family member 3)

Targets supported by Luciferase Reporter Assay (3):
- SMAD4 (SMAD family member 4)
- SOCS3 (suppressor of cytokine signaling 3)
- DLX5 (distal-less homeobox 5)

Targets supported by Microarrays (617):
AAMP, ABCA12, ABCA3, ABCC4, ABHD10, ABHD6, ABLIM2, ABRAXAS1, ACADL, ACD, ACOT8, ACSF2, ACSL1, ACTR1A, ACTRT3, ACVRL1, ADGRG2, ADM2, AFAP1L2, AIDA, AIF1L, AKR1B10, AKR1C2, AKR1C3, ALB,
ALDH3A1, ALDH3B1, ALDH8A1, ALKBH2, ANAPC15, ANKFY1, ANKRD13C-DT, ANKRD36B, ANKRD50, AOPEP, AP1AR, APOLD1, APPL2, AR, ARHGAP19, ARMCX1, ASCC2, ASL, ASPM, ASS1, ATF4, ATG2A, ATP13A2, ATP1A2, AUH,
AURKB, B4GALT7, BACE1, BAZ2B, BCAP29, BCHE, BCKDK, BCL10, BCL2L1, BCL6, BEGAIN, BEX2, BEX3, BEX4, BEX5, BMP4, BMPR1B, BNIP2, BPGM, BSPRY, C11orf24, C2CD3, C9orf85, CA11, CA2,
CAB39L, CABIN1, CABLES2, CACNA2D3, CAP2, CBX7, CC2D1B, CCDC102A, CCDC102B, CCDC15, CCDC51, CCDC91, CCPG1, CCT6B, CDC6, CDCA3, CDCA8, CDH6, CDK2AP2, CDT1, CEACAM5, CEL, CENPN, CEP55, CETN3,
CFAP263, CFTR, CHAC1, CHRM3, CHST13, CLDN3, CLDND1, CLEC16A, CLGN, CLPX, CMTM6, CNIH4, CNOT3, COL16A1, COL4A4, COL4A5, CORO1B, CORO1C, COX6A1, CPT1A, CREB3L4, CRELD2, CRIP1, CRISP3, CRYBG1,
CSGALNACT1, CSNK1G3, CST3, CSTA, CTH, CUL4B, CXXC5, CYB5R3, CYFIP2, CYP39A1, CYP4B1, CYSRT1, CYSTM1, DCTN6, DDIT3, DDX43, DENND1A, DFFB, DIO3, DMAC1, DNAJC10, DNAL4, DPY19L4, DRAM2, DSE,
DSN1, DUS4L, DYNLT2B, E2F1, ECHDC3, EDEM1, EDEM2, EFNA3, EHHADH, EID2B, EIF4EBP1, ELAPOR2, ELMOD3, ELOVL4, EMP2, ENDOD1, EOGT, EPHX4, EPSTI1, ERI2, EXOSC5, EZH2, FAM114A1, FAM228B, FAM3C,
FANCG, FANCI, FBLN5, FBXO16, FGF13, FIBP, FKBP15, FKBP7, FKTN, FOXO1, FSIP1, FSTL1, FUNDC1, FUT1, FZD2, GALE, GALNT15, GALR2, GARRE1, GAS2L1, GBF1, GCA, GGT6, GINS1, GINS2,
GINS4, GLB1L, GLI1, GM2A, GMPPA, GNE, GNG11, GNL3, GNS, GPALPP1, GPN3, GPX8, GRB10, GTPBP2, H2AC6, HACD1, HAGHL, HAUS6, HECA, HGD, HMGB2, HMMR, HMOX2, HOXD10, HOXD11,
HPS4, HSBP1L1, HSD17B6, HSPA13, HSPA1L, IDH3B, IFI27, IFI27L2, IFITM2, IFRD1, IFT52, IFT57, IFTAP, INTU, IP6K3, IRX1, ITGA10, JCAD, JDP2, JSRP1, KBTBD7, KDELR2, KIF14, KIF18B, KIF4A,
KLC4, KLHL12, KLHL13, KLHL2, KLK3, KMT5A, KRCC1, KRT24, KRT81, KRT86, L3MBTL3, LACC1, LAPTM5, LARP6, LBH, LCN15, LCN2, LCP1, LEF1, LONP1, LOXL1, LPAR1, LPGAT1, LPXN, LRFN3,
LRRC19, LRRC49, LTF, LYRM7, MACROH2A2, MAD1L1, MAGEA11, MAGED1, MAGEF1, MAGEH1, MALL, MANF, MAOA, MAP3K5, MAP4K2, MAPDA, MAPKAPK3, MARCKSL1, MBOAT2, MCCC2, MCM6, MCOLN2, MDC1, MEIS2, MELK,
METTL25, MFGE8, MGAT4B, MIB1, MLPH, MMAB, MNX1, MOCOS, MON1B, MRPL34, MSN, MSTN, MTHFD2, MTR, MUC1, MUCL1, MXD4, MXRA5, MYBL2, MYD88, MYDGF, MYL5, MYORG, NABP2, NACC2,
NAGLU, NBR1, NCAM2, NCAPD3, NDUFS4, NECAP2, NIBAN1, NINJ2, NIPSNAP2, NLRX1, NME1, NME5, NOL3, NPDC1, NRTN, NTAN1, NUBPL, NUDT6, NUP62CL, NXPE3, OLFML3, OVGP1, OXLD1, OXSM, P2RX4,
P3H2, P4HTM, PACSIN3, PAQR8, PARP8, PBK, PCDH17, PCED1B, PCGF6, PCK2, PCOLCE2, PDIA3, PDIA4, PDPN, PEF1, PERP, PEX10, PEX14, PGM3, PHACTR3, PHF11, PHGDH, PID1, PIERCE1, PIERCE2,
PIGF, PIGK, PIGO, PIGV, PIR, PJVK, PKN1, PLA2G10, PLAAT3, PLCG2, PLGRKT, PLPP2, PLXNA3, PMEPA1, PNPLA4, PNPLA7, PODXL, PODXL2, POLA1, POLR2I, POMGNT1, POMGNT2, POMZP3, POT1, PPARD,
PPIB, PPP4R1, PRAF2, PRIM2, PRKAR2B, PRKCA, PRKCZ, PROC, PRSS23, PSAT1, PSG1, PSKH1, PTBP1, PTEN, PTGER4, PTPRO, PTPRR, PYCR1, PYGB, PYROXD1, RAB27A, RAB29, RAB39B, RABGAP1L, RAC2,
RAD51B, RAD54B, RALBP1, RALGDS, RASSF1, RBM43, RBM4B, RETREG1, RGS19, RILPL2, RIMS1, RIPOR2, RIPPLY3, RLN1, RLN2, RMDN3, RMND1, RNASE4, RNASEH2A, RNF170, RPL39L, RPS6KA2, RRAGA, RRAGB, RRAGC,
RRAGD, RRM1, RRM2, RTL8A, RUNX1, RUSF1, SAMD9, SCAMP4, SCAP, SCNN1A, SCRN1, SDCBP, SDHAF4, SEC61B, SEL1L3, SELENOP, SEMA3C, SEMA4A, SEMA6A, SEPTIN6, SERPINA3, SGCE, SGPP1, SH3GL1, SHMT2,
SI, SIGIRR, SIGMAR1, SLC12A8, SLC14A1, SLC25A1, SLC25A44, SLC29A4, SLC31A1, SLC33A1, SLC38A1, SLC3A2, SLC50A1, SLC68A1, SLC6A9, SLC7A8, SLC9A3-OT1, SLC9D1, SLCO1B3, SLX4IP, SMIM3, SNAPC1, SNN, SOAT1, SOCS2,
SOSTDC1, SPECC1L, SQLE, SRD5A1, SSR2, SSR3, ST6GAL1, ST6GALNAC1, STAC, STARD3, STAU2, STK39, STOML1, STXBP1, STYK1, SYNGR3, TACC3, TAGLN2, TBC1D13, TBC1D8, TBCA, TBL3, TCEA1, TCEAL8, TCFL5,
TEAD2, TENT5B, TESC, TESPA1, TFPI, THAP11, THNSL1, THNSL2, THYN1, TIMP3, TK2, TM7SF3, TMC5, TMEM115, TMEM123, TMEM132A, TMEM187, TMEM254, TMEM256, TMEM260, TMEM268, TMEM50B, TNFAIP8, TNNT1, TOP6BL,
TP53, TPM1, TPM4, TPRG1, TPX2, TRAPPC6A, TRIB3, TRIM28, TRIM38, TRIM44, TRIM6, TRIM68, TRIM7, TRIOBP, TRPM6, TSPAN7, TSPAN9, TSPYL4, TTC32, TUBA1A, TUBB2B, TUBGCP2, TXLNA, UBE2S, UGT1A6,
UGT1A8, ULK1, UNC13D, UQCR10, UROD, USB1, USP54, VANGL1, VKORC1, WASHC3, WDR44, WDR53, WDR72, WIPI1, WLS, WTAP, XAGE2, XRCC1, YIPF5, YPEL2, ZBED10P, ZBED8, ZCCHC2, ZDBF2, ZFP30,
ZFP62, ZHX2, ZNF165, ZNF195, ZNF22, ZNF30, ZNF32, ZNF346, ZNF350, ZNF354A, ZNF383, ZNF558, ZNF559, ZNF571, ZNF891, ZSCAN31, ZYX

Targets supported by Microarrays, PAR-CLIP (67):
- AARS1 (alanyl-tRNA synthetase 1)
- AHCYL1 (adenosylhomocysteinase like 1)
- ALDH1A3 (aldehyde dehydrogenase 1 family member A3)
- APTX (aprataxin)
- ARHGAP29 (Rho GTPase activating protein 29)
- ARRB2 (arrestin beta 2)
- BACE2 (beta-secretase 2)
- CDC20 (cell division cycle 20)
- CLIC4 (CLIC family member 4)
- CMTR2 (cap methyltransferase 2)
- COX15 (cytochrome c oxidase assembly factor COX15)
- CREBRF (CREB3 regulatory factor)
- DAB2 (DAB adaptor protein 2)
- DNASE1 (deoxyribonuclease 1)
- DPYSL2 (dihydropyrimidinase like 2)
- EPS8 (EGFR pathway substrate 8, signaling adaptor)
- ERLIN2 (ER lipid raft associated 2)
- ERP44 (endoplasmic reticulum protein 44)
- FAM13A (family with sequence similarity 13 member A)
- FLNA (filamin A)
- FOXM1 (forkhead box M1)
- FSCN1 (fascin actin-bundling protein 1)
- FTL (ferritin light chain)
- GINS3 (GINS complex subunit 3)
- GNG12 (G protein subunit gamma 12)
- HAX1 (HCLS1 associated protein X-1)
- HDLBP (high density lipoprotein binding protein)
- HIPK2 (homeodomain interacting protein kinase 2)
- ID2 (inhibitor of DNA binding 2)
- KLF11 (KLF transcription factor 11)
- KLHL24 (kelch like family member 24)
- LPCAT1 (lysophosphatidylcholine acyltransferase 1)
- MIA2 (MIA SH3 domain ER export factor 2)
- MXI1 (MAX interactor 1, dimerization protein)
- OSBPL8 (oxysterol binding protein like 8)
- PFN2 (profilin 2)
- PGM1 (phosphoglucomutase 1)
- PLPP3 (phospholipid phosphatase 3)
- PNPLA6 (patatin like domain 6, lysophospholipase)
- PPP6R1 (protein phosphatase 6 regulatory subunit 1)
- PSRC1 (proline and serine rich coiled-coil 1)
- RAB11FIP1 (RAB11 family interacting protein 1)
- RAP1GAP2 (RAP1 GTPase activating protein 2)
- RBM15B (RNA binding motif protein 15B)
- RDH11 (retinol dehydrogenase 11)
- RFWD3 (ring finger and WD repeat domain 3)
- RNF38 (ring finger protein 38)
- RTN3 (reticulon 3)
- SDC1 (syndecan 1)
- SDC3 (syndecan 3)
- SGPL1 (sphingosine-1-phosphate lyase 1)
- SLC1A5 (solute carrier family 1 member 5)
- SLC39A10 (solute carrier family 39 member 10)
- SLC7A11 (solute carrier family 7 member 11)
- SLC7A5 (solute carrier family 7 member 5)
- SMTN (smoothelin)
- SNX1 (sorting nexin 1)
- STX5 (syntaxin 5)
- TBL1XR1 (TBL1X/Y related 1)
- TEX264 (testis expressed 264, ER-phagy receptor)
- TINAGL1 (tubulointerstitial nephritis antigen like 1)
- TNFRSF21 (TNF receptor superfamily member 21)
- TUBG1 (tubulin gamma 1)
- VIM (vimentin)
- WASF2 (WASP family member 2)
- ZNF420 (zinc finger protein 420)
- ZNF700 (zinc finger protein 700)

Targets supported by Microarrays, PAR-CLIP, qCLASH (3):
- SF3A3 (splicing factor 3a subunit 3)
- MKI67 (marker of proliferation Ki-67)
- EXOC5 (exocyst complex component 5)

Targets supported by Microarrays, qCLASH (6):
- BOLA3 (bolA family member 3)
- ASF1B (anti-silencing function 1B histone chaperone)
- FECH (ferrochelatase)
- GATAD1 (GATA zinc finger domain containing 1)
- INSR (insulin receptor)
- PPA2 (inorganic pyrophosphatase 2)

Targets supported by PAR-CLIP (987):
LTBP3, CXCL2, TAF3, RWDD2B, CPTP, CNNM2, RAD9A, GOLPH3L, SEC61A2, NRIP1, HDIP1, ANKIB1, MAP3K4, BTD, VARS2, PPP4R3A, NFATC2, JADE1, MGA, ABCF3, DERL3, MTHFD1L, ZNF682, RBM14, SP1,
HOXC6, EFNB1, DONSON, SORBS1, PSMF1, PSMA4, FOXJ2, ZBTB1, LIMD1, RUBCN, SLC7A6OS, CSNK2A3, DNAJC13, PSMB2, STAP2, USP36, HOXB8, THRAP3, NPLOC4, PRDM15, DCAF10, ZNF532, CDK13, MAP4K4, ATOSA,
TMEM70, SLC39A9, HR, TSPAN3, PAN2, RBM4, SIRPA, DUSP18, RRP8, SPRING1, FBRSL1, NUP62, WDR77, TUBB6, RIMS3, POLR1B, ADGRE2, ALDH9A1, CARD8, CHRAC1, BTBD1, PTPN23, WBP2, SLC39A14, ZNF597,
ZNF865, LMNB2, ATG9A, ZNF592, ZCCHC24, HMGN4, RAD23B, CBL, NUCLEOLIN, ELOVL6, CD40, EDC3, GULP1, MRPL37, MACROH2A1, ZBED11, RSU1, GCN1, OGFOD1, BLTP3A, SCNM1, VTI1B, PPRC1, MPZL3, TSPAN14,
MCM8, CNOT4, TMEM43, ZNF800, ACTR3, TMEM11, SHOC2, DPM2, CCNT1, SPPL2B, GEMIN4, TMUB1, PLA2G15, NR2F6, MED12, SEC14L2, DIDO1, STK35, LOXL3, EIF5, MAPK6, CLPTM1, UGDH, KIRREL1, KXD1,
SMIM13, PLEC, ZKSCAN1, PRKAG1, ZNRF3, HMGA2, ZNF740, THUMPD3, KIAA1671, ZER1, SCML2, POLR2C, FIGNL1, PSME3IP1, UBE2H, MAX, CUX1, MUC3A, PTGES3, KTI12, PNPT1, GLS, MRPS28, TENT5C, THAP5,
SLBP, NAV3, IDH3A, NUP37, CSTF3, CDC42SE1, SEPHS2, GTF2B, RALGAPB, FBXW2, APH1A, SAAL1, CDK19, CSRNP1, KIF12, NRM, CYB561D1, NOVA2, YTHDF3, INO80, CYB5B, GRAMD1A, PCDH7, PRRC2A, MAP2K3,
KLHL28, C2orf76, NCSTN, STXBP3, SCYL2, SFPQ, TRIM4, PSMB5, HLCS, KLHDC3, RPP40, ESRP1, EIF2B5, TOR1A, VPS29, CDS2, LY6G5B, SLC38A7, PPCDC, RRM2B, TNIP2, TIMM8A, RAB21, USP39, CASP8AP2,
AKAP17A, SRP19, EIF3A, POLR1F, DNAJC7, MAST2, RFX1, MPLKIP, TTLL4, GATAD2A, LY6E, EFNA1, NMU, ALG11, TMEM164, SESN3, CDK11A, MEP1B, HNRNPF, PRICKLE3, C6orf89, EPC2, ARID5B, COMMD2, HSP90AA1,
MAPKAPK2, KCTD10, EVC, MAFF, RAB8A, TSN, SYMPK, IDH1, NOPCHAP1, YOD1, TROAP, RBPMS, PRPS1, ENSA, HSPA5, GNA12, GET3, SGPP2, PKMYT1, TAF9, CDK4, R3HDM4, MRPL38, PLPBP, NUCB1,
PIH1D1, SPEN, WDR82, ZBTB40, ATP2A2, DLG3, ENSG00000173867, SEC23IP, PHLDA1, TSKU, SURF4, LRRC59, EPHA2, NKIRAS2, CSPG4, HNRNPU, DDB1, EDC4, TIMM50, RPL18, UBQLN2, ABCB8, RNF114, HK2, EID2,
MAD2L1BP, MEX3C, ABI2, SEMA4C, HMGXB3, WBP1L, CHSY1, RAD54L2, MARK1, SBF1, PLS3, KPNA6, RNASEH1, ZNF765, KIAA1191, RGP1, TSPYL1, ETHE1, VAMP8, XYLB, GORASP1, PDK3, PHF19, FEM1A, FXR1,
MYO10, IDI1, ZMYM3, ZFYVE27, OTUB1, ADGRL1, ESF1, TNRC6A, ATP5MC2, SNAP29, TNK1, PKNOX1, SRGAP2, TBC1D20, MSX1, KPNA3, ERBB2, ZNF275, NARS1, ARMC9, CTSA, COMMD9, FHOD3, ZNF518A, CMTM8,
TOX4, KLF13, MRPL19, N4BP3, PRKDC, RPL13, HNRNPM, AZGP1, MVB12A, AJM1, CARNMT1, ZNF37A, HEBP1, ZDHHC8, RPS6KA4, PABIR2, ARHGAP24, SLC43A2, DOCK6, TAP2, FERMT2, SCGB3A2, EIF4H, MTOR, UBLCP1,
PURA, EXOC7, SMCR8, KIAA0040, UTP4, KSR2, CCT8, AOC2, SELPLG, HDDC2, VGLL4, HMGA1, MST1R, PIK3C2A, H4C13, MECP2, AUNIP, EIF2S1, RAB5B, MBIP, HOXC10, SRSF6, VWA5B2, ZBTB46, FHIP2B,
DYRK1A, FIGN, CLK2, GRSF1, DUSP1, XIAP, ZNF436, CCDC50, MN1, ENPP2, SLU7, PLCE1, OTUD3, NUFIP1, SLC2A1, ZNHIT1, UQCRC1, VSIG10, NAT10, MRPS23, HNRNPAB, OSMR, UBA2, PACSIN2, ELFN2,
MED6, EIF4G2, FBXO46, TXNDC12, KANK2, BUB3, EPRS1, ZNF384, PKP1, JUNB, MTFR1, UBE2A, CCP110, BSG, RMP64, NTSR1, KHDC4, CDC23, CD164, TBK1, DEGS1, MIS12, RBBP8, PRRC2B, ERG28,
SERTAD1, DNAH6, MLXIP, MTF1, GTF3C1, ADAR, AP3D1, PYGL, WFS1, SRPRA, RTN4, PES1, HNRNPDL, EXOSC10, TNPO2, M6PR, PPL, SNX16, DAPK3, EMD, PTBP2, SETX, ARL6IP5, PLAGL1, TMEM81,
TMED7, TLNRD1, BCOR, ZFP91, WDR81, RNMT, GPBP1, NEXN, WRN, SIAH2, WNT3, C11orf68, IGFBP4, ATP6AP2, SERPINE1, MFN2, TMEM94, DEK, THOC3, RRP12, HMGB1, E2F7, MCL1, C5orf24, SHISA5,
TEX10, RAB14, PRPF38A, FGF18, RB1CC1, INKA2, ELK3, PKD2, SLC25A6, NR3C1, PEX6, ZNF41, ARFGAP1, TXNDC15, IRF9, PITPNA, GDPD1, VPS36, SLC29A2, STAT1, SF3B6, MFSD1, FAM168B, RHOF, TKT,
CTBP2, ERH, CAPN7, DIAPH1, NUP58, ZNF687, MTARC2, BDP1, RCHY1, RPUSD3, MTF2, MKNK2, SORBS3, TCF7L2, GRINA, DOLK, RAB7A, PMP22, AKAP13, LCMT2, FAM114A2, IFI35, DBF4, PMAIP1, COPB1,
TCF20, E2F4, GRIN2D, SRF, MSANTD7, GAPT, SYNE3, PCGF3, TPBG, GOSR1, ORMDL1, VMA21, CCAR1, BZW1, SULF2, MT-ND1, MOSMO, H1-0, PAIP2, FTO, PARP4, OCIAD1, CPD, ADGRA2, SLC26A11,
OST4, CTSC, PFKP, KLHL36, CALM2, EEF1D, GGH, BCAP31, BBC3, FOXN3, CDC50A, POLQ, TFB2M, MLLT11, COPZ1, TTK, APEX1, SMARCD1, MTERF3, POFUT4, WDR1, HDAC7, DHX15, TENT5A, KIAA0408,
ELK1, SH3RF2, CAPNS1, NEURL1B, ZNF296, CBX4, ELP2, SUN1, LRP6, HINT1, BRAT1, VPS37B, PRDM4, YTHDC1, SLC35E1, LIFR, CEBPG, CCNG2, PLEKHG3, NFIC, TAF10, DDX42, UBASH3B, DAXX, PDE4A,
CCNL1, TRIM8, PBX3, VPS26B, TTC9C, BRD2, NOA1, JMJD8, BLZF1, DIP2A, PDCD2, TASOR2, PLIN3, IL1B, STBD1, ARHGAP27, LATS2, CTXN1, FHL1, LDOC1, LYSET, RAB22A, PANK3, ENSG00000263020, CLSPN,
ZNF543, TRMO, HIST1H3C, PSMD13, UQCRQ, WDR33, RETREG3, CDK2AP1, TMEM168, SSR1, FOXK1, SERTAD2, TFIP11, ZNF234, LCOR, YME1L1, LAMP1, BHLHE40, EMC6, ZNF121, ODC1, DNM2, G6PD, SUFU, ZNF23,
GNAI1, NDUFV2, PAICS, AHR, STARD3NL, ZBTB21, RABGGTB, CLN5, MLF2, SENP5, EMC10, DESI2, MBTPS2, ZBTB47, ABHD12, GNL2, PPP2R1A, FKBP11, PIAS1, MT-ND4L, H4C15, MRPS18B, ARMC7, SACK1D, BLCAP,
MRPL9, MUC5B, CCDC82, DDX24, CTC1, PLP2, MSH5, GTPBP8, TBC1D14, GOLT1B, MED1, CELSR2, NPM1, PIP4P1, IL17RD, GOSR2, ARL6IP6, CCDC97, HSPG2, MAST3, BUB1, CACTIN, LGR4, PPP1R9B, ZNF280C,
FASN, ABHD4, PHF23, GPC4, RPF1, UBTF, MZT1, UNK, ARMC1, CALD1, BRPF3, DHCR7, MKLN1, RNF24, KIF3B, MRPS2, SNRNP40, MID1, TBCB, SLC35E4, INTS5, EMP1, NET1, PI4K2B, WNT7B,
CLN6, POLD1, FBXO28, FAM91A1, HSPB8, TGFA, MDM4, KLHL11, KLF3, WIPF2, BKGD, ARL2BP, EREG, STX18, FAT3, TRUB2, PRRC2C, TUT1, RAB5IF, BRD8, DVL2, DNAH5, PIKFYVE, SOD2, S1PR2,
MYCBP, ADPGK, WASF1, OSER1, ARHGAP12, NFKBIA, CDC25C, SYNJ2BP, TRAK2, SLC20A2, AASDHPPT, FIP1L1, VPS33A, MFAP3, NUDCD2, STAMBP, ILF2, BMS1, LINC02693, CTHRC1, ZNF708, C1orf115, CRK, RELA, CCT5,
RBBP9, XYLT2, PCBP1, ATXN7-1, CRYBG3, ASXL2, PHF20, PCYT1A, TMEM214, CAPZA2, ADNP2, RNF19B, MDM2, SPTSSA, ZBTB33, UHRF1, EEF1A1, NOL12, VARS1, RPRD1B, ADCY8, HIP1, TOR1AIP2, ZZZ3, TMEM201,
TRIM71, PRDX1, FBXW5, CTU1, SOX13, GNB1, PRPF19, NAA60, OPA3, KDSR, PIM1, AHNAK, H4C14, NACC1, COTL1, FASTKD2, LITAF, PYGO2, DNM1L, SH3BP4, FHIP2A, ARRDC2, ZNF12, ZNF620, EEF2,
FMO4, RPL11, H3-3B, KMT2B, CREB3L1, UBE3B, NUMBL, UBE2G1, ZC3H13, FXN, TPRN, PRTG, RBBP6, DNAJB1, INTS1, DHX30, ELAC2, SPPL3, ZNF316, STIP1, UBE2B, RPL8, PMF1, MPZL1, MARK4,
WDR91, C19orf12, CENPB, PCNX4, CREBZF, POLR3K, NDUFA9, COL6A1, NUP160, FBXO17, XPO1, PSMB6, C11orf58, NALF2, ZC3H7B, TMEM161A, APPL1, KCNQ1, ATP13A1, HSD3B7, ZHX3, CBR1, PRAG1, EIF3J, ZNF805,
REV3L, EMG1, HAPSTR1, VCF1, CDC42BPB, SACS, ACVR2A, ANXA3, PLOD1, SNRNP200, TAB2, ITGA3, SLC39A7, CLIP2, DCLRE1A, CELSR1, UGT8, SAMD1, B4GALNT1, CDKN1A, TOP3A, MTPN, GSK3A, EXOC6B, FBXL3,
ZNF839, HSPD1, SESN1, FKBP1A, NFE2L1, BAG1, UBE2D3, PPM1B, AP1S2, SLC4A2, LRRC41, FOXN2, SHQ1, ADPRS, DDX10, RNF213, PPP3R1, AZIN1, ZNF253, TGFB3, MFAP1, NCAPG, MTMR1, NUP153, TRA2A,
CERS4, URB2, MYO5B, SNX10, DCAF6, NUP85, AHCTF1, DISP3, MAP7D1, TSC22D3, PRKAB2, CASP8, WDCP, PIK3C2B, MCM2, ZNF562, SLC9A8, CENPO, ACBD5, CHERP, THOC7, NR4A2, MMS19, HECTD2, MTA3,
GNB4, MRPL11, EDRF1, HECTD4, NFE2L2, NCS1, ZNF549, GORAB, CCDC34, CHTF8, RAB35, CHMP1A, LRRC8B, WWC2, POLR2A, PSMC2, AP1S3, FAF1, MYO1C, MBD3, ENSG00000282988, TCAIM, FAM133B, TARDBP, FZD3,
SRGAP1, CKAP2L, SLC17A5, H2BC21, MADD, MMGT1, PALM2AKAP2, BIRC2, CALCOCO1, RAB31, SMARCC1, ARMC6

Targets supported by PAR-CLIP, qCLASH (23):
- AKAP12 (A-kinase anchoring protein 12)
- BTG2 (BTG anti-proliferation factor 2)
- CCT4 (chaperonin containing TCP1 subunit 4)
- CSTB (cystatin B)
- DNTTIP2 (deoxynucleotidyltransferase terminal interacting protein 2)
- E2F2 (E2F transcription factor 2)
- ETV6 (ETS variant transcription factor 6)
- LMBR1 (limb development membrane protein 1)
- MED25 (mediator complex subunit 25)
- PPARGC1B (PPARG coactivator 1 beta)
- PPM1G (protein phosphatase, Mg2+/Mn2+ dependent 1G)
- PPP3CA (protein phosphatase 3 catalytic subunit alpha)
- RPS6 (ribosomal protein S6)
- SZT2 (SZT2 subunit of KICSTOR complex)
- TET3 (tet methylcytosine dioxygenase 3)
- TMA7 (translation machinery associated 7 homolog)
- TMED4 (transmembrane p24 trafficking protein 4)
- TRAM1 (translocation associated membrane protein 1)
- TTF2 (transcription termination factor 2)
- WDR36 (WD repeat domain 36)
- YWHAG (tyrosine 3-monooxygenase/tryptophan 5-monooxygenase activation protein gamma)
- ZBTB39 (zinc finger and BTB domain containing 39)
- ZNF292 (zinc finger protein 292)

Targets supported by qCLASH (73):
- ABCC1 (ATP binding cassette subfamily C member 1 (ABCC1 blood group))
- ACP1 (acid phosphatase 1)
- ANKH (ANKH inorganic pyrophosphate transport regulator)
- ARHGAP26 (Rho GTPase activating protein 26)
- ARHGEF7 (Rho guanine nucleotide exchange factor 7)
- ATAD5 (ATPase family AAA domain containing 5)
- C6orf120 (chromosome 6 open reading frame 120)
- CABLES1 (Cdk5 and Abl enzyme substrate 1)
- CDC14C (cell division cycle 14C)
- CENPV (centromere protein V)
- COX20 (cytochrome c oxidase assembly factor COX20)
- CXCL5 (C-X-C motif chemokine ligand 5)
- DDX5 (DEAD-box helicase 5)
- DUSP28 (dual specificity phosphatase 28)
- EIF4B (eukaryotic translation initiation factor 4B)
- ENSG00000250644
- ENTR1 (endosome associated trafficking regulator 1)
- EPHB3 (EPH receptor B3)
- EXT1 (exostosin glycosyltransferase 1)
- FERMT1 (FERM domain containing kindlin 1)
- FOXQ1 (forkhead box Q1)
- FRAT2 (FRAT regulator of Wnt signaling pathway 2)
- GALNT10 (polypeptide N-acetylgalactosaminyltransferase 10)
- GFPT1 (glutamine--fructose-6-phosphate transaminase 1)
- GK5 (glycerol kinase 5)
- GLUD1 (glutamate dehydrogenase 1)
- GNG5 (G protein subunit gamma 5)
- GPHRB (golgi pH regulator B)
- H2BC8 (H2B clustered histone 8)
- H3-5 (H3.5 histone)
- HNF4A (hepatocyte nuclear factor 4 alpha)
- IRF2BPL (interferon regulatory factor 2 binding protein like)
- JUN (Jun proto-oncogene, AP-1 transcription factor subunit)
- KRR1 (KRR1 small subunit processome component)
- LAMA3 (laminin subunit alpha 3)
- LGALS4 (galectin 4)
- LILRA1 (leukocyte immunoglobulin like receptor A1)
- LYZ (lysozyme)
- MARS1 (methionyl-tRNA synthetase 1)
- MOSPD2 (motile sperm domain containing 2)
- MT-ATP6 (mitochondrially encoded ATP synthase 6)
- MT-CO2 (mitochondrially encoded cytochrome c oxidase II)
- MT-ND2 (mitochondrially encoded NADH dehydrogenase 2)
- MT-ND4 (mitochondrially encoded NADH dehydrogenase 4)
- NDUFB2 (NADH:ubiquinone oxidoreductase subunit B2)
- NFE2L3 (NFE2 like bZIP transcription factor 3)
- NQO1 (NAD(P)H quinone dehydrogenase 1)
- NTM (neurotrimin)
- NUP133 (nucleoporin 133)
- PABPC4 (poly(A) binding protein cytoplasmic 4)
- PKD1 (polycystin 1, transient receptor potential channel interacting)
- POLR1E (RNA polymerase I subunit E)
- PPIAL4A (peptidylprolyl isomerase A like 4A)
- PRDX3 (peroxiredoxin 3)
- PTBP3 (polypyrimidine tract binding protein 3)
- RAC1 (Rac family small GTPase 1)
- RAPGEF6 (Rap guanine nucleotide exchange factor 6)
- RFX5 (regulatory factor X5)
- RIOK1 (RIO kinase 1)
- RNF7 (ring finger protein 7)
- RNPS1 (RNA binding protein with serine rich domain 1)
- RSL1D1 (ribosomal L1 domain containing 1)
- SMC5 (structural maintenance of chromosomes 5)
- SUGT1 (SGT1 assembly cochaperone of MIS12 kinetochore complex)
- TCP1 (t-complex 1)
- TMEM178B (transmembrane protein 178B)
- TRIAP1 (TP53 regulated inhibitor of apoptosis 1)
- TRIP13 (thyroid hormone receptor interactor 13)
- TTC39A (tetratricopeptide repeat domain 39A)
- U2SURP (U2 snRNP associated SURP domain containing)
- YBX3 (Y-box binding protein 3)
- ZNF282 (zinc finger protein 282)
- ZSCAN25 (zinc finger and SCAN domain containing 25)

Targets supported by qPCR (1):
- FOSB (FosB proto-oncogene, AP-1 transcription factor subunit)
